Organism: Mus musculus
Source: Alliance of Genome Resources curated wild-type expression
Aspect: anatomical structure

Genes expressed here (3):
- Hoxa9 (homeobox A9): (TS18, RNA in situ) PMID:40082722
- Hoxd8 (homeobox D8): (TS15, RNA in situ) PMID:11311170
- Pax1 (paired box 1): (TS15, RNA in situ) PMID:7915533

Structure: somite 28
Identifier: EMAPA:16628
Parent terms: is a trunk somite; part of trunk paraxial mesenchyme
